Set: NCI-H1694
Species: Homo sapiens
Database: Harmonizome dataset COSMIC Cell Line Gene Mutation Profiles
Description: disease: carcinoma; classic small cell lung cancer (lung primary) (Cell Line Ontology, CLO_0008013)
Set type: cell line
Association: gene-cell line associations by mutation of gene in cell line
Measurement: gene mutation by data aggregation

Genes (386):
ABCA13, ABCA3, ABCB8, ABCC12, ABHD16A, ACOT8, ADAMTS1, ADCY1, ADCY3, ADGRE1, AKAP8, AKR1C2, AKT2, ALG10, AMIGO1, ANK1, ANKRD20A4P, APOB, APPL2, AQP11, ARHGAP22, ARL16, ARRDC4, ASCL1, ASPDH,
ASTN1, ASTN2, ATP11A, ATP12A, ATP13A4, ATP1A3, AWAT2, BACH1, BCHE, BIRC6, BLK, BMPR2, BMS1, C1QTNF1, C7, CACHD1, CACNA1B, CALCR, CAMK2B, CBFA2T3, CCN4, CD9, CDCA2, CDH18, CDH7,
CDK11B, CEL, CEP162, CEP295, CFHR4, CHD1, CHD8, CHL1, CIB3, CKLF, CLCN1, CLDN25, CLOCK, CNTNAP3, CNTNAP4, COL12A1, COL22A1, COL9A2, COLEC12, COMT, CRADD, CREBBP, CSMD2, CSRNP1, CTBP1,
CTNNA2, CXXC1, DAAM1, DAGLB, DCAF6, DCLRE1A, DDX4, DEFB105A, DENND4B, DGKB, DHRS1, DHX29, DHX38, DMD, DMWD, DNAH10, DNAH17, DNAH7, DOCK10, DOCK2, DSCAML1, DST, DZIP1L, ECPAS, EHMT1,
EIF5A, EPS15, ESF1, FAT3, FBLN7, FBXL13, FBXO10, FCGR1BP, FCRL5, FDFT1, FLCN, FLNB, FOXO1, FRG1BP, FRMPD3, FSD2, FTMT, GALNT7, GALNT8, GAS2L2, GGN, GLIPR1L2, GNPTAB, GPATCH1, GPRC6A,
GRIA3, HEATR6, HELT, HIF1A, HMCN1, HNRNPH2, HPS1, HPS6, HUWE1, ICE1, IGF1R, IGSF21, IGSF8, IPMK, IRF2, IRF6, ITPRID1, KARS1, KCNA5, KCND3, KCNK1, KCNQ2, KDM3A, KHDRBS2, KIAA1671,
KIF20B, KIFAP3, KIR3DL3, KLHL25, KRTAP5-2, KYNU, L3MBTL3, LAMA2, LAMA3, LAMTOR5, LILRB3, LILRB5, LINC00207, LINGO4, LOC81691, LOXHD1, LRP1B, LRRC1, LRRC14, LSG1, LSM7, LYZ, MAGI1, MANSC4, MARS1,
MDC1, MELTF, MFAP3, MINK1, MKI67, MKKS, MMP16, MMP17, MMP2, MSH6, MTHFD2, MUC12, MUC16, MUC2, MUC5AC, MUC5B, MYH2, MYH3, MYH4, MYH7, MYOD1, MYOM2, NAA38, NCOR1, NFATC4,
NKAIN3, NKAIN4, NLRP2, NLRP8, NOBOX, NSUN3, NUP210, NWD2, OBSL1, OPN5, OR10AG1, OR10G4, OR10G9, OR2T35, OR4S1, OR5T1, OR6A2, OR6B2, OR7A5, OR7D4, OSBPL6, OTOP3, PAFAH2, PAK1, PAPPA,
PAPSS2, PCDHA7, PCDHGA6, PCGF3, PDCD10, PDE4DIP, PHF11, PITPNM3, PLA2G4E, PLAUR, PLCD4, PLCXD2, PLEKHA1, POLQ, POLR3G, POTEA, POTEJ, PPARGC1A, PPCS, PPEF2, PRB2, PREX2, PRKDC, PRMT6, PRSS16,
PSD, PSMC6, PSMD1, PSMF1, PSMG1, PTDSS2, PTPN23, PXN, RASSF4, RB1, RBL1, RBM12B, RBM25, RBM46, RDH16, REG3A, RELA, RHPN2, RLF, ROBO4, RPL13A, RPL24, RPS12, RPS12P22, RPS24,
RRBP1, RTL3, RTL9, RYR3, SACS, SAMD9L, SCN1A, SEC23A, SEPTIN10, SERTAD4, SESN2, SETD5, SH3GLB2, SH3RF2, SHANK2, SIGLEC10, SIGLEC12, SIM2, SIMC1, SIPA1L1, SIRPD, SLAMF7, SLAMF9, SLC25A32, SLC38A9,
SLC44A4, SLC52A3, SMARCA4, SNTG1, SNX21, SPHKAP, SRP54, SSR4, STAB1, STN1, STON2, STXBP2, SUGP2, SULT1C3, SULT1C4, SUPT5H, SYTL2, TADA3, TAGLN2, TAP2, TAS1R2, TAS2R16, TAS2R9, TBC1D22A, TBC1D25,
TEX2, TG, TGIF2LX, THBS4, THSD7A, TKTL2, TLR7, TMEM145, TMEM255A, TMEM63A, TMEM98, TNFSF18, TNNC2, TP53, TPTE, TRAF3, TRAM1, TRAM2, TRAP1, TRAPPC2B, TRIM64C, TRIM68, TRIP10, TRIP13, TRRAP,
TSPAN10, TTC34, TTC8, TTLL4, TTN, UGT2B7, ULK2, USP37, USP44, VPS13B, VPS50, WASHC5, WDR26, WDR54, WDR72, WSCD2, ZBTB40, ZC3H6, ZC4H2, ZFHX4, ZFP62, ZFR, ZFYVE9, ZNF142, ZNF30,
ZNF324, ZNF442, ZNF479, ZNF573, ZNF679, ZNF729, ZNF737, ZNF92, ZNF99, ZNFX1, ZRANB2
